Set: transcription factor recruiting transcription factor activity
Species: Homo sapiens
Database: Harmonizome dataset GO Molecular Function Annotations 2015
Description: Interacting selectively and non-covalently with a specific transcription factor, which may be a single protein or a complex, and with another protein, macromolecule, or complex, recruiting that specific transcription factor to the transcription machinery complex and thus permitting those molecules to function in a coordinated way, in order to modulate transcription. A protein binding transcription factor may or may not also interact with the template nucleic acid (either DNA or RNA) as well. (Gene Ontology, GO_0001134)
Link: http://amigo.geneontology.org/amigo/term/GO:0001134
Set type: molecular function

Genes (4):
LIF TAF1B KLF4 NR1H2
